Organism: Mus musculus
Source: miEAA, GO Annotations indirect mature

microRNAs (1):
mmu-miR-741-3p

microRNA set: chondroitin 6-sulfotransferase activity (GO:0008459)
